# positive regulation of ubiquitin-protein transferase activity (GO:0051443)

Organism: Rattus norvegicus
Source: miEAA, GO Annotations indirect mature

microRNAs (1):
- rno-miR-128-3p
